# mRNA transcription by RNA polymerase II

Organism: Gallus gallus
Source: Gene Ontology annotations
Aspect: biological process
Evidence codes: IEA electronic annotation; ISS sequence or structural similarity; NAS non-traceable author statement

The cellular synthesis of messenger RNA (mRNA) from a DNA template by RNA polymerase II, originating at an RNA polymerase II promoter.

Genes annotated directly (2):
- MED1 (mediator complex subunit 1): involved in, ISS; IEA
- THRA (thyroid hormone receptor alpha): involved in, NAS PMID:1310350

Genes annotated directly: involved in, IEA (19):
- ATF2 (activating transcription factor 2)
- ATF4 (activating transcription factor 4)
- NFKBIZ (NFKB inhibitor zeta)
- NR1H3 (nuclear receptor subfamily 1 group H member 3)
- PPP1R36 (protein phosphatase 1 regulatory subunit 36)
- RARA (retinoic acid receptor alpha)
- RXRA (retinoid X receptor alpha)
- TAF10 (TATA-box binding protein associated factor 10)
- TAF2 (TATA-box binding protein associated factor 2)
- TAF3 (TATA-box binding protein associated factor 3)
- TAF4 (TATA-box binding protein associated factor 4)
- TAF4B (TATA-box binding protein associated factor 4b)
- TAF7 (TATA-box binding protein associated factor 7)
- TAF8 (TATA-box binding protein associated factor 8)
- TAF9 (TATA-box binding protein associated factor 9)
- TBP (TATA-box binding protein)
- TFCP2 (transcription factor CP2)
- VDR (vitamin D (1,25- dihydroxyvitamin D3) receptor)
- ZIC3 (Zic family member 3)

Complexes and other annotated entities (1):
- RXRalpha-TRalpha nuclear hormone receptor complex: involved in, NAS PMID:1310350

Identifier: GO:0042789
Synonyms: mRNA transcription from Pol II promoter; mRNA transcription from RNA polymerase II promoter
Parent terms: is a transcription by RNA polymerase II; is a mRNA transcription
